ABaraaaaaa
Caenorhabditis elegans, Alliance of Genome Resources curated wild-type expression

embryonic cell

Identifier: WBbt:0005904
Parent terms: is a embryonic cell

Genes expressed here (2):
- egl-18 (Putative transcription factor egl-18): (Nematoda Life Stage, in situ reporter) PMID:11532911
- elt-6 (Transcription factor elt-6): (Nematoda Life Stage, in situ reporter) PMID:11532911
